microRNA set: Dcaf12l1
Species: Mus musculus
Database: miEAA, miRTarBase mature

microRNAs (1):
- mmu-miR-301b-3p
